Organism: Homo sapiens
Source: ChEA3 tissue library, fibroblast
Content: genes co-expressed with the factor in samples of this tissue

Co-expressed genes (300):
ADAM3A ART4 SNTG1 CTC-543D15.1 RP11-467I20.3 CAMK2A FAM221B FIMP1 ACCS PCMTD1 TEKT3 DNAJC8P1 RAB6D CHCHD2P6 FBXL12 AP000281.1 CCT6B RHEX HBG1 ZC3H15 GTPBP8 MINAR2 RPP14 PRND RP11-254G11.1
GUSBP2 RPL13AP17 ZNF579 DZANK1 THTPA RPL31P11 NDST3 P4HA3 SPIRE2 AK7 PLA2G7 RP11-586D19.1 CHFR GBP6 SPINK1 MUC12 AKAP5 ZNF765 RP11-302I18.1 KLC3 TRMT10B DMBX1 C2orf76 ITGAL RASGRF2
NOS3 OPRM1 RP11-367E12.4 RPL10P3 RP9 SEC14L6 NRIP2 FAABTP CTB-50L17.14 AAMDC FLG2 WSCD2 MOG CEP44 SRRM4 STMND1 PTGDR2 MTMR1 CFAP70 ARL17B PDE6A ZNF713 SEPSECS RP11-597G23.1 RSPH3
CSNK2A1 LINC03042 RP11-153I24.5 MYO1F PLEKHD1 EFHB QTMAN DENND5B ACKR2 MYO15A AC000095.12 SPACA6 SLC60A1 D2HGDH TPRKB MRPL48 NUDT22 PRDM6 NOA1 RP5-1099D15.1 RP11-169L17.3 CROCCP3 CD40LG NPAS2 CLEC1A
CARM1LP SOX6 ACOT11 GRM6 TAF7L CYTH4 KLRD1 CD84 TNFAIP8 TMEM14B RP11-44D5.1 KCNMB1 CAPS TRPM3 HAMP KCNK3 PHKG2 SCARF1 HINFP ADCY2 KIZ ZNF829 PEX14 C12orf60 NLRC3
MAP3K1 CC2D2A COX15 ZNF891 PCDHB16 RPSAP26 KSR2 DMAC2 ADGRE2 FAM221A C4BPB GPR155 FRRS1L SEPTIN9 MPV17L CAPN10 ZNF766 TMEM67 PSTPIP1 RP11-64B16.2 EYS MORN3 CCDC27 RP11-307A17.2 CFAP92
PDE1B CCDC122 RP11-153M7.3 ASB18 SLC24A2 LRRC37BP1 RAD51D BRAP ATP10B INO80C GP1BB SFXN2 CFAP69 PDP2 ALDH3A2 HSD17B13 RPL21P119 RYR3 PLAC8 RP11-229P13.2 OR7D2 AC074019.2 HTN1 RAD51 SLC35A3
HOXA4 CD37 ARHGAP15 ZNF280D CYP4F3 OPHN1 IYD MYLK3 LAT2 LDHAL6CP HSPA4L SPATA6L SUDS3 PCDHA4 COL28A1 ZNF587 TSTD2 IKZF3 DNAH17 RP11-536C10.3 TIPE1 C2orf81 REXO1L1P CUL2 SLFN12L
P2RX5-TAX1BP3 RO60 TOR1AIP2 SWSAP1 GYG2P1 RDH16 TPH2 DYNC2LI1 INTU PIGP CEACAM22P GLIPR1L2 HOXB7 GNG4 FKBP2 FAH TEDDM1 LBHD1 AC156455.2 AP002962.1 CSNK1A1 SERPINA10 GADL1 LINC02898 CA5A
SLC14A2 GAPDHP72 KCTD18 BCL2L14 AKR1B15 IGSF6 PLEKHA3 CTD-2521M24.4 ZNF471 GOSR1 MOCOS XKR9 KCNG4 HECW1 PRRG4 NLRP12 PTGES3L ASPA HERC2P8 CFAP97D1 RP5-1000K24.2 BDH1 RAP2B CFAP107 ZC3H11D
TRIM69 ITK AMD1P4 MTRFR FAM47E CTCFL PTPN7 KIR3DX1 ACSM2A ANKS3 PGAM5 DGKE AC008072.1 SVBP CDKL5 HERC2P5 FSIP2 ZNF675 ZNF382 TRAPPC3L RP1L1 TCF23 PGM5P2 TMEM40 CFAP221
ZBTB25 RPUSD3 ETFDH PRR19 MTCP1 HTRA4 CCDC125 C2orf92 POU2AF1 RP11-484L7.2 BMS1P1 TAF8 C5AR1 TECRL RP11-74M13.4 MT-CYB SLIRP-OT1 TMEM182 SCNN1A SCAND2P KCNN3 FAM228B SIDT1 FBXO44 TIGD1

Transcription factor: POU5F2 (POU domain class 5, transcription factor 2)
